retrosplenial cortex
Mus musculus, Alliance of Genome Resources curated wild-type expression

Identifier: EMAPA:36772
Parent terms: is a neocortex region
Child terms with annotated genes: retrosplenial granular cortex (7)
Aspect: anatomical structure

Genes expressed here (17):
- Dmrt2 (doublesex and mab-3 related transcription factor 2): (TS26, RNA in situ) PMID:41630050; (TS26, RNA in situ) PMID:41165867; 1 more
- Efna5 (ephrin A5): (TS27, immunohistochemistry) PMID:20738842; (TS26, immunohistochemistry) PMID:20738842; 1 more
- Gpr158 (G protein-coupled receptor 158): (TS28, RNA in situ) PMID:28851741
- Kmt5b (lysine methyltransferase 5B): (TS28, RNA in situ) PMID:36897941
- Lingo1 (leucine rich repeat and Ig domain containing 1): (TS24, immunohistochemistry) PMID:18186492
- Lrrk2 (leucine-rich repeat kinase 2): (TS28, RNA in situ) PMID:20403420
- Med1 (mediator complex subunit 1): (TS28, RNA in situ) PMID:12270043
- Mirlet7d (microRNA let7d): (TS27, RNA in situ) PMID:31653921; (TS24, RNA in situ) PMID:31653921
- Nkx1-2 (NK1 homeobox 2): (TS28, RNA in situ) PMID:10681422
- Npc1 (NPC intracellular cholesterol transporter 1): (TS28, RNA in situ) PMID:10936208
- Otx1 (orthodenticle homeobox 1): (TS28, RNA in situ) PMID:10821753
- Pcdh11x (protocadherin 11 X-linked): (TS27, RNA in situ) PMID:15905963
- Pcdh7 (protocadherin 7): (TS27, RNA in situ) PMID:15905963
- Pcdh9 (protocadherin 9): (TS27, RNA in situ) PMID:15905963
- Prmt8 (protein arginine N-methyltransferase 8): (TS28, RNA in situ) PMID:17512914
- Sebox (SEBOX homeobox): (TS28, RNA in situ) PMID:10922053
- Sema4f (sema domain, immunoglobulin domain (Ig), TM domain, and short cytoplasmic domain): (TS28, RNA in situ) PMID:21945643

Further genes annotated to more specific terms (7):
- Cbln2 (cerebellin 2 precursor protein)
- Tpp1 (tripeptidyl peptidase I)
- Cln3 (CLN3 lysosomal/endosomal transmembrane protein, battenin)
- Cbln1 (cerebellin 1 precursor protein)
- Cln5 (ceroid-lipofuscinosis, neuronal 5)
- Lsamp (limbic system-associated membrane protein)
- Herc2 (HECT and RLD domain containing E3 ubiquitin protein ligase 2)
